Organism: Homo sapiens
Source: Human Reference Atlas ASCT+B tables
Organ: uterus
References: https://doi.org/10.1101/2021.01.02.425073

Gene markers (2):
- ACTA2 (actin alpha 2, smooth muscle)
- MYH11 (myosin heavy chain 11)

Cell type: perivascular support cell, uterus
Located in: stratum basalis
